# PMC7378255-41598 2020 69096 MOESM4 ESM.xlsx-Human Down-Human Downregulated Genes With P 0 05

Organism: Homo sapiens
Source: Enrichr library Rummagene signatures
Set type: gene sets mined from supplementary tables of open-access papers
Resource: https://rummagene.com/

Labelled down (745):
ABCB10, ABCD2, ABRACL, ACAP3, ACAT2, ACOT7, ACSF2, ACSF3, ACYP2, ADAM12, ADAM22, ADAM23, ADAMTS17, ADAT2, ADCY1, ADCYAP1, ADCYAP1R1, ADD2, ADGRA3, ADGRV1, AK5, AKR1A1, ALDH1A3, ALDH4A1, ALG9,
ALKBH2, AMER1, AMPH, AMY1A, AMY1B, AMY1C, AMY2A, AMY2B, ANAPC13, ANK2, ANK3, ANKAR, ANKFN1, ANKRD13D, ANKRD35, ANKS3, ANO8, AP3B2, APBA1, APBA2, APC2, APOBEC3B, APOBEC3D, APOBEC3F, APOBEC3G,
APOBEC3H, ARPP21, ARRB2, ARSJ, ASNS, ASPHD1, ASPNAT, ASTN1, ATAD3A, ATAD3B, ATAD3C, ATCAY, ATG7, ATIC, ATL1, ATP13A4, ATP1A3, ATP2C2, ATP6V0A1, ATP6V1D, ATP8A2, ATRNL1, AVIL, AZIN2, B3GNT7,
B4GALNT1, BBLN, BCAN, BCAT1, BCL11A, BCL11B, BCS1L, BEGAIN, BEND6, BHLHE41, BICC1, BICRA, BLZF1, BMAL1, BMPR1B, BOLA3, BOP1, BRINP2, BRSK1, BSN, C1D, C1QL3, C2CD2L, CABP7, CACNA1A,
CACNA1B, CACNA1G, CACNA1I, CACNB3, CACNG8, CADM3, CADPS, CAMK1G, CAMK2A, CAMK2B, CATSPER2, CATSPERG, CBLN2, CCDC136, CCDC184, CCDC40, CD22, CD44, CDC42SE2, CDH13, CDH18, CDH20, CDH8, CDK14, CDK20,
CDK5R1, CDK5R2, CECR2, CELF2, CELF4, CELSR3, CENPP, CEP170B, CEP76, CFAP210, CFAP43, CFAP46, CFP, CGRRF1, CHD5, CHGA, CHI3L1, CHRNB2, CIART, CIP2A, CKB, CLCN4, CLCN5, CLN6, CLU,
CNIH2, CNKSR2, CNNM2, CNR1, CNRIP1, CNTN4, CNTNAP1, COASY, COL11A2, COL23A1, COL28A1, COL8A1, COMMD5, CORO6, CPEB3, CPLX1, CPLX2, CPSF4, CPVL, CRABP2, CREG2, CRMP1, CRTC1, CSGALNACT1, CSMD2,
CSMD3, CTIF, CTSK, CYBB, DCC, DCLK2, DENND6B, DEPDC5, DGKG, DGKI, DHX35, DIRAS2, DISP2, DLG2, DLG4, DLGAP1, DLGAP3, DMKN, DMXL2, DNAAF11, DNAH2, DNAJC6, DNALI1, DNM1, DOCK2,
DOCK3, DOCK5, DOK5, DOK6, DPH1, DPP10, DRAM2, DRP2, DSCAML1, DST, DTD2, DYNLRB2, DZANK1, E2F6, ECE2, EEF1A2, EFHC1, EFHC2, EFNA5, EGLN3, EGR2, EHD3, ELAPOR1, ELAVL4, ELFN2,
EMP3, ENC1, ENO2, ENOX1, EPHA5, EPHA7, ERBB4, ERICH3, ETNPPL, EXO5, EXOSC2, EXTL2, FAM161B, FAM162A, FAM171A2, FAM171B, FAM184B, FAM3A, FASN, FBLN7, FBN2, FBXO2, FBXW8, FCGR1A, FCGR1BP,
FGF12, FGFR2, FIBIN, FIBP, FLCN, FLRT3, FMO5, FNDC4, FOLH1, FOLH1B, FSD1L, FSTL4, FSTL5, FUT9, FZD5, GABRA1, GABRA3, GABRA4, GABRA5, GABRB2, GABRB3, GAS7, GCAT, GDA, GLDC,
GLIPR1, GMFB, GNAL, GNB5, GNG2, GPD1, GPLD1, GPR180, GPR26, GPR34, GRIA2, GRIA3, GRIN1, GRIN2A, GRIN2B, GRM2, GRM4, GSDME, GSTZ1, GTF2F2, H2AC25, H3-3A, H3-5, HACE1, HAP1,
HECW1, HHAT, HMGA1, HMGCLL1, HPCA, HPCAL4, HPF1, HS3ST2, HSPB8, HTR6, HTT, HYAL3, HYDIN, IDS, IFNGR2, IFTAP, IGF1, IGSF6, IGSF9B, INKA2, INTS13, IQSEC3, ITGAX, JAGN1, JHY,
JPH4, KANSL1, KAZN, KCNA1, KCNA2, KCNAB2, KCNC1, KCNC3, KCNC4, KCNIP2, KCNMA1, KCNN1, KCNN2, KCNN3, KCNQ2, KCNQ3, KCNS2, KHDRBS2, KIAA0513, KIAA1549L, KIAA1614, KIAA1755, KIF1A, KIF1B, KIF21A,
KIF5A, KLC2, KLHDC3, KLHL29, KLHL32, KLK7, KRT222, KSR2, KY, LGR4, LHX2, LHX6, LIF, LINGO2, LLGL1, LMO7, LPAR2, LRFN2, LRFN3, LRGUK, LRRC4, LRRC4B, LRRC4C, LRRTM4, LZTS3,
MACROD2, MAGEE1, MAP1A, MAP2, MAP3K9, MAP6, MAP7D2, MAPK10, MAPK8IP2, MATCAP2, MATN2, MBOAT7, MCM4, MDGA2, MDK, MED31, MEGF9, MEIS3, MEIS3P1, MEIS3P2, MFAP3L, MGAT4C, MICAL2, MLST8, MMP15,
MOG, MPP2, MRPL48, MS4A14, MSANTD4, MSI1, MTARC1, MTERF3, MTMR10, MTURN, MYH15, MYO7A, MYT1L, NAA38, NAIP, NAP1L3, NCAM1, NCDN, NCS1, NDP, NEFM, NEGR1, NEK11, NELL1, NELL2,
NETO2, NEUROD2, NEXMIF, NKX2-2, NLE1, NLRP3, NMNAT3, NNAT, NOL4, NOXA1, NPAS3, NPTX1, NPTXR, NQO2, NRG1, NRG3, NRGN, NRIP2, NRIP3, NRSN2, NRXN1, NRXN3, NSG2, NSUN3, NT5DC3,
NTM, NTSR2, NUDT19, NUP88, NWD1, OLFM3, OLFML2B, OMA1, OMG, OPLAH, OPRM1, OTOF, OXTR, P3H2, PABPC1L, PACSIN1, PAH, PAMR1, PANX2, PARG, PARP3, PAX6, PCBD2, PCDH11X, PCDH11Y,
PCDHGA10, PCDHGA4, PCDHGB2, PCDHGB4, PCLO, PCSK7, PDE1B, PDE6B, PDIK1L, PDK2, PDXP, PDZD4, PEX5L, PGBD1, PGBD2, PGBD5, PGP, PHTF2, PIDD1, PIK3R5, PITHD1, PITPNM3, PLCD1, PLEK, PLEKHA1,
PLXNA4, PLXNB1, PNMA2, PNMA3, PNMA8A, POLH, POLR2E, PPFIA4, PPM1E, PPP2R2B, PPP4R4, PRDM2, PRKG2, PRODH, PRPSAP2, PRR18, PRR36, PRR7, PRRT2, PRUNE2, PSD, PSD3, PSENEN, PTCD2, PTK7,
PTPN5, PTPRE, PTPRO, PUS10, PXMP4, QPRT, RAB11FIP4, RAB15, RAB26, RAB34, RAB3A, RAB6B, RABL3, RACGAP1, RAD1, RAD51C, RAP1GAP, RAP1GAP2, RASAL1, RASGEF1A, RASSF2, RBFOX1, REEP1, REPS1, RETREG1,
RETREG2, RFX4, RGL1, RGS4, RIC3, RIMBP2, RIMKLA, RIMS1, RIMS4, RIN1, RITA1, RNASEL, RNF121, RNF123, RNF215, ROBO2, RPH3A, RPRM, RRP12, RRS1, RSKR, RSPH1, RSPO2, RTN3, RYR2,
RYR3, SALL1, SATB1, SCIN, SCN2A, SCN8A, SCN9A, SEC14L2, SEC14L5, SEC31B, SEMA4G, SEPTIN3, SERAC1, SERPINA3, SGSM1, SHANK1, SHANK2, SHC3, SHISA4, SHISAL1, SLC12A5, SLC14A1, SLC16A9, SLC17A7, SLC22A17,
SLC25A37, SLC25A42, SLC32A1, SLC35F3, SLC36A1, SLC38A6, SLC38A9, SLC39A12, SLC4A10, SLC4A8, SLC60A2, SLC6A11, SLC6A7, SLC7A2, SLC8A1, SLC8A3, SLIT1, SLIT2, SLITRK2, SLITRK3, SNAP25, SNCA, SNPH, SNTG1, SNX7,
SORCS1, SPACA6, SPTBN5, SPX, SRGAP3, SRR, STIM2, STK32A, STUM, STX1B, STXBP5L, SULT4A1, SUSD4, SV2A, SV2B, SV2C, SYK, SYN1, SYN2, SYN3, SYNE3, SYNGAP1, SYP, SYT1, SYT12,
SYT4, SYT7, SYT9, SYTL2, TAGLN3, TARS3, TBC1D25, TBC1D32, TCEAL3, TCEAL5, TCEAL7, TCTN3, TENM1, TERF2, TFAP2E, TFCP2L1, THEM4, TIAM2, TIMM29, TINCR, TIPRL, TMEM130, TMEM132D, TMEM144, TMEM145,
TMEM186, TMEM59L, TMEM63C, TNIK, TOM1, TOMM40, TPPP, TRIM66, TRNAU1AP, TRNP1, TRPC1, TRUB1, TSPAN33, TTC39B, TTC9, TTLL1, TUBB2A, TUBB4A, TVP23A, TYMS, UBAP1L, UBE2W, UBTD2, UCHL1, ULK4,
UNC119, UNC13C, UNC5A, UNC80, URGCP, USP2, USP28, USP30, USP35, VAT1L, VAV3, VEGFA, VIPR2, WASF1, WDR5, WDR76, WNT10B, WNT5A, WSCD2, XK, XPNPEP3, XYLB, ZBTB7C, ZC3H12B, ZDHHC22,
ZFHX4, ZFP37, ZMAT4, ZMYM3, ZNF277, ZNF324, ZNF324B, ZNF334, ZNF365, ZNF483, ZNF488, ZNF557, ZNF558, ZNF667, ZNF711, ZNF746, ZNF8, ZNF839, ZNF880, ZSCAN2

Study: PMC7378255
